Gene list: Nucleotide Metabolism(Homo sapiens)
Species: Homo sapiens
Database: Harmonizome dataset WikiPathways Pathways 2014
Link: http://www.wikipathways.org/instance/WP404_r68960
Set type: pathway

Genes (20):
ADSL, ADSS2, DHFR, HPRT1, IMPDH1, MTHFD2, NME1-NME2, NME2, OAZ1, POLA1, POLB, POLD1, POLG, PRPS1, PRPS2, RRM1, RRM2, RRM2B, SAT1, SRM
